Organism: Mus musculus
Source: TFLink, small-scale evidence

Targets (1):
- Pcx (pyruvate carboxylase): inferred by curator [TRRUST]; PMID 15917242, 29087512

Transcription factor: Rxrb (retinoid X receptor beta)
